hsa-miR-199a-5p
Homo sapiens, miRecords validated targets

Validated targets (1):
- ALOX5AP (arachidonate 5-lipoxygenase activating protein): PMID 20194722
